Gene list: protein localization to ciliary membrane (GO:1903441)
Species: Caenorhabditis elegans
Database: WormEnrichr library GO Biological Process 2018
Set type: genes annotated to a Gene Ontology biological process

Genes (9):
K07C11.10, unc-101, dct-14, daf-10, mks-5, odr-4, arl-13, daf-25, tub-1
